Sox10 (SRY (sex determining region Y)-box 10)
Mus musculus, UniBind robust binding sites

Method: ChIP-seq peaks with a well-placed motif match, within 1000 bases of a transcription start site; from most of the collection's experiments

Genes with a site, most supported first (456):
Atp6v1h, Vwa3b, Gm37737, ENSMUSG00000100811, Gm28580, Mrpl44, Ptma, Phlpp1, ENSMUSG00000100247, Cdh19, Gm37954, ENSMUSG00000096851, ENSMUSG00000080878, 1700040K01Rik, Zbtb18, Gm26801, Cox20, ENSMUSG00000086350, Psen2, Gm31728, Lin9, Hhat, Lama4, Gja1, Mir7662,
Ccar1, ENSMUSG00000074999, 4930563J15Rik, Arid5b, Cstb, Sppl2b, Alx1, Mdm2, Irak3, Mirlet7i, ENSMUSG00000112237, Nab2, ENSMUSG00000040195, Rps26, ENSMUSG00000083015, Sanbr, ENSMUSG00000049427, Slc36a3os, 4930412M03Rik, Gas7, Eif4a1, Pelp1, 5730455P16Rik, Dusp14, ENSMUSG00000095969,
ENSMUSG00000099291, ENSMUSG00000104856, Xylt2, Gm11542, Cbx1, Lasp1, Dhx8, Fzd2, Eftud2, Dnaaf19, Dnai2, Nup85, Rnf157, Sphk1, Septin9, Tmc6, Bahcc1, Pum2, ENSMUSG00000042976, Laptm4a, Gm16267, Eapp, Klhdc1, 9430078K24Rik, Zfp36l1,
Susd6, Gm47941, Acot1, Gm47943, Cipc, Gm8557, Dglucy, Btbd7, Itgb8, ENSMUSG00000113695, Rala, ENSMUSG00000113528, H2ac14-ps, H2bc14, H4c11, H4c12, Gm11333, ENSMUSG00000104750, H4c8, Gm11335, Gm47157, Ranbp9, Fam8a1, Nup153, Gm47554,
B230219D22Rik, Hnrnpa0, Ubqln1, Gm47586, Atg10, Lhfpl2, ENSMUSG00000092116, Gm35215, Map1b, Pde4d, Nnt, ENSMUSG00000116207, Gm48859, Rtraf, Gm56724, Gm32307, Slmap, Tkt, Bap1, Phf7, ENSMUSG00000115813, Ccser2, Styx, Gm23758, Slc7a7,
Haus4, Cmtm5, 2410022M11Rik, Spata13, Gm48299, Sorbs3, Hr, Xpo7, Pcdh9, Klf12, Gm41231, Rbm26, 9330188P03Rik, Mbnl2, Sub1, Myo10, Gm49257, Tmem65, ENSMUSG00000088128, Josd1, Kif21a, Arid2, Atg101, Gm4544, Atp5mc2,
Mir688, Nfe2, Trap1, Fgd4, St6gal1, Mb21d2, Apod, Lrrc58, T2, 4930452A19Rik, Wtap, Rgmb, Lnpep, Gm49761, Bricd5, Mettl26, Nudt3, Taf11, Gm49801, Kctd20, ENSMUSG00000117080, Tubb5, Atat1, ENSMUSG00000089849, Mrps10,
Plin3, Ndufv2, Rab12, Gm38220, Lbh, Srsf7, Ttc39d, Arhgef33, Gm10190, Rpl21-ps7, Ston1, Kctd1, Zfp24, Gm25396, Matr3, Gm50199, ENSMUSG00000088804, Sh3tc2, Gm50352, Nedd4l, Rpl17, Gm23301, Snord58b, Ctif, ENSMUSG00000118294,
Lrfn4, Mrpl11, ENSMUSG00000117699, Anxa1, Zfand5, ENSMUSG00000117979, Pten, Fra10ac1, Gm50334, Oga, Add3, Gm50393, Rab11fip2, Grk5, Celf2, Gm37520, ENSMUSG00000086340, 4930447M23Rik, Entpd2, Inpp5e, Col5a1, ENSMUSG00000085766, Gm13442, Ak1, ENSMUSG00000085987,
Gm17893, Epc2, ENSMUSG00000087702, Cobll1, ENSMUSG00000086881, Gm13616, Prkra, Gm14469, ENSMUSG00000074981, ENSMUSG00000099470, Spred1, Spata5l1, Trpm7, Gm14010, AI847159, Flrt3, ENSMUSG00000001768, Gm38221, 2310005A03Rik, Zhx3, Gm14637, Ppdpf, 1110015O18Rik, Gm38335, Ythdf3,
Gm37979, Cp, Hps3, Pcdh10, 2610316D01Rik, Gm29230, Nhlrc3, Proser1, Tm4sf1, Tsc22d2, Mme, Gm5847, Veph1, Ppm1l, Hdgf, C2cd4d, Cers2, ENSMUSG00000093424, A230001M10Rik, Atxn7l2, ENSMUSG00000092718, Cnn3, Gm42928, Gm42929, ENSMUSG00000105784,
Gm43652, Gar1, Papss1, Ints12, Gstcd, H2az1, ENSMUSG00000105676, ENSMUSG00000064960, Rps20, Gm24016, Fsbp, ENSMUSG00000085027, Pnrc1, Akirin2, Zfp292, Gm829, ENSMUSG00000098518, Nr4a3, Ptbp3, ENSMUSG00000046145, Gm11216, ENSMUSG00000088367, Dock7, Faf1, Nsun4,
Nfyc, Khdrbs1, Tinagl1, ENSMUSG00000077323, Gm28872, Arid1a, Kdm1a, ENSMUSG00000094359, Rcc2, Zfp933, Gm13071, Gm9768, Espn, Acot7, Wdr46-ps, Mterf1b, Dbf4, Slc25a40, Gm42676, Fosl2, Gm43762, Gm42551, Cd38, Limch1, Fryl,
G3bp2, U90926, 2010109A12Rik, Ccni, Cnot6l, Aff1, Gm43333, Lrrc8c, Ephx4, Gm42902, Mtf2, Ankrd13a, 4930515G01Rik, Gcn1, Denr, Tmed2, ENSMUSG00000104932, ENSMUSG00000106913, Hip1, Gm38232, Fam20c, Mad1l1, Tnrc18, Usp12, ENSMUSG00000104845,
Hmgb1, Met, Ezh2, Rny3, Zfp398, Chn2, ENSMUSG00000088832, Vamp5, Capg, Gm44202, Rtkn, Tia1, Slc6a6, Foxp1, Pdzrn3, ENSMUSG00000107434, Gm44190, Etv6, Sox5, Resf1, Zfp524, Fiz1, Fbxo46, Vmn1r181, V1rd19,
Zfp607b, Supt5, ENSMUSG00000093495, Fxyd3, Kctd15, Gm12781, Myh14, Gm18988, Picalm, 2310010J17Rik, Ndufc2, Thap12, ENSMUSG00000086477, Swap70, Eif4g2, Sox6, Coq7, 4930505K13Rik, Mapk3, Zfp668, Gm44674, B230206H07Rik, ENSMUSG00000110245, Polb, Gsr,
Cenpu, Stox2, Gm45830, Gipc1, Gm37352, Terf2, Mir7075, Mir1957b, Mthfsd, ENSMUSG00000098109, Banp, Gm27011, Zc3h18, Gm45781, 6030466F02Rik, Abcb10, Agt, Gm26759, Itgb1, Zfp560, ENSMUSG00000110910, Eif3g, Cdc37, Gm10701, ENSMUSG00000066771,
Pate10, Mir100, Gm48742, ENSMUSG00000111726, Oaf, Skic8, Rpl4, Zwilch, Prtg, ENSMUSG00000105435, Cilk1, Senp6, Plscr1, Pcolce2, Gm16127, Atp2c1, Acy1, Rbm15b, Slc38a3, Cdhr4, Gm42523, Stt3b, D730003K21Rik, Gm35454, Ddx3x,
Stag2, Gm37564, Slc6a8, Gjb1, Ogt, Mbtps2
